Dry hair
Homo sapiens, DisGeNET, all sources

UMLS: C0277960
Class: Finding

Score 0.1 to 0.3 (12):
- ASL (argininosuccinate lyase)
- BCS1L (BCS1 ubiquinol-cytochrome c reductase complex chaperone)
- ERCC8 (ERCC excision repair 8, CSA ubiquitin ligase complex subunit)
- ERCC6 (ERCC excision repair 6, chromatin remodeling factor)
- GJA1 (gap junction protein alpha 1)
- KRT17 (keratin 17)
- RPL21 (ribosomal protein L21)
- PQBP1 (polyglutamine binding protein 1)
- PADI3 (peptidyl arginine deiminase 3)
- ARID1B (AT-rich interaction domain 1B)
- WNT10A (Wnt family member 10A)
- KRT74 (keratin 74)
